Set: Chin
Species: Homo sapiens
Database: Enrichr library PhenGenI Association 2021
Set type: genes mapped to variants associated with a trait
Resource: https://www.ncbi.nlm.nih.gov/gap/phegeni

Genes (77):
- ASB7 (ankyrin repeat and SOCS box containing 7)
- RANP6 (RAN pseudogene 6)
- MBL2 (mannose binding lectin 2)
- HAS2-AS1 (HAS2 antisense RNA 1)
- FARSB (phenylalanyl-tRNA synthetase subunit beta)
- TMEM248P1 (transmembrane protein 248 pseudogene 1)
- CASC17 (cancer susceptibility 17)
- SEM1 (SEM1 26S proteasome subunit)
- TNFSF12-TNFSF13 (TNFSF12-TNFSF13 readthrough)
- HSPE1P1 (heat shock protein family E (Hsp10) member 1 pseudogene 1)
- CRB1 (crumbs cell polarity complex component 1)
- MRPS36P3 (mitochondrial ribosomal protein S36 pseudogene 3)
- CIR1P1 (CIR1 pseudogene 1)
- CEP112 (centrosomal protein 112)
- MIR6074 (microRNA 6074)
- RSRC1 (arginine and serine rich coiled-coil 1)
- SATB2 (SATB homeobox 2)
- LOC100505666
- CYCSP17 (CYCS pseudogene 17)
- TASP1 (taspase 1)
- MIR1246 (microRNA 1246)
- LINC02898 (long independently transcribed non-coding RNA 2898)
- GREM1 (gremlin 1, DAN family BMP antagonist)
- ARHGEF28 (Rho guanine nucleotide exchange factor 28)
- MIR4642 (microRNA 4642)
- RPS3AP46 (RPS3A pseudogene 46)
- PHF5AP6 (PHF5A pseudogene 6)
- ADAM15 (ADAM metallopeptidase domain 15)
- RPL5P16 (ribosomal protein L5 pseudogene 16)
- EDAR (ectodysplasin A receptor)
- LINC00540 (long independently transcribed non-coding RNA 540)
- LSM1P1 (LSM1 pseudogene 1)
- SUPT3H (SPT3 homolog, SAGA and STAGA complex component)
- MIR4634 (microRNA 4634)
- TNFSF12 (TNF superfamily member 12)
- RBM48P1 (RNA binding motif protein 48 pseudogene 1)
- FBXO8 (F-box protein 8)
- HAND1 (heart and neural crest derivatives expressed 1)
- HMGA2 (high mobility group AT-hook 2)
- SCG5 (secretogranin V)
- LMX1B (LIM homeobox transcription factor 1 beta)
- DICER1 (dicer 1, ribonuclease III)
- MAP1LC3P (microtubule associated protein 1 light chain 3 pseudogene)
- ATG3P1 (autophagy related 3 pseudogene 1)
- XKR9 (XK related 9)
- TSG1 (tumor suppressor TSG1)
- MTX2 (metaxin 2)
- ZNF536 (zinc finger protein 536)
- RPL15P2 (ribosomal protein L15 pseudogene 2)
- ARHGAP15 (Rho GTPase activating protein 15)
- HNRNPA1P20 (heterogeneous nuclear ribonucleoprotein A1 pseudogene 20)
- VEGFC (vascular endothelial growth factor C)
- MTND3P1 (MT-ND3 pseudogene 1)
- RPL31P42 (ribosomal protein L31 pseudogene 42)
- TBX15 (T-box transcription factor 15)
- ENC1 (ectodermal-neural cortex 1)
- LRMDA (leucine rich melanocyte differentiation associated)
- THAP12P3 (THAP domain containing 12 pseudogene 3)
- NPM1P28 (nucleophosmin 1 pseudogene 28)
- AHCYP3 (adenosylhomocysteinase pseudogene 3)
- NRG1 (neuregulin 1)
- MIR5580 (microRNA 5580)
- MOGAT1 (monoacylglycerol O-acyltransferase 1)
- MIR3977 (microRNA 3977)
- SPCS3 (signal peptidase complex subunit 3)
- MSX2 (msh homeobox 2)
- NRON (non-coding repressor of NFAT)
- GLIS3 (GLIS family zinc finger 3)
- RNA5SP459 (RNA, 5S ribosomal pseudogene 459)
- EYA1 (EYA transcriptional coactivator and phosphatase 1)
- ARHGEF11 (Rho guanine nucleotide exchange factor 11)
- TMEM182 (transmembrane protein 182)
- QTMAN (queuosine-tRNA mannosyltransferase)
- LINC00578 (long independently transcribed non-coding RNA 578)
- SCRG1 (stimulator of chondrogenesis 1)
- TEX41 (testis expressed 41)
- PLCL1 (phospholipase C like 1 (inactive))
